endopolyphosphatase activity
Homo sapiens, Gene Ontology annotations

Catalysis of the reaction: polyphosphate + n H2O = (n+1) oligophosphate. The product contains 4 or 5 phosphate residues.

Identifier: GO:0000298
Parent terms: is a pyrophosphatase activity
Aspect: molecular function
Evidence codes: IDA direct assay; IEA electronic annotation

Genes annotated directly (1):
- NUDT3 (nudix hydrolase 3): enables, IDA PMID:34788624; IEA
